maturation of LSU-rRNA from tricistronic rRNA transcript (SSU-rRNA, 5.8S rRNA, LSU-rRNA)
Candida albicans SC5314, Gene Ontology annotations

Any process involved in the maturation of a precursor Large SubUnit (LSU) ribosomal RNA (rRNA) molecule into a mature LSU-rRNA molecule from the pre-rRNA molecule originally produced as a tricistronic rRNA transcript that contains the Small Subunit (SSU) rRNA, 5.8S rRNA, and Large Subunit (LSU) in that order from 5' to 3' along the primary transcript.

Identifier: GO:0000463
Parent terms: is a maturation of LSU-rRNA
Child terms with annotated genes: cleavage in ITS2 between 5.8S rRNA and LSU-rRNA of tricistronic rRNA transcript (SSU-rRNA, 5.8S rRNA, LSU-rRNA) (2)
Aspect: biological process
Evidence codes: IBA biological aspect of ancestor; IEA electronic annotation

Genes annotated directly (1):
- CAALFM_C105720WA (60S ribosomal protein uL30): acts upstream of or within, IEA | involved in, IBA

Genes annotated directly: involved in, IBA (15):
- CAALFM_C204120CA (uncharacterized protein)
- CAALFM_C207040WA (uncharacterized protein)
- CAALFM_C405330CA (uncharacterized protein)
- CAALFM_C504480CA (uncharacterized protein)
- CAALFM_C602380WA (ATP-dependent RNA helicase)
- CAALFM_CR07310WA (uncharacterized protein)
- ERB1 (Erb1p)
- HAS1 (ATP-dependent RNA helicase)
- HIT1 (Hit1p)
- PES1 (mRNA-binding ribosome synthesis protein)
- RPF2 (rRNA-binding ribosome biosynthesis protein)
- RPL35 (60S ribosomal protein uL29)
- RPL7 (Rpl7p)
- SPB1 (27S pre-rRNA (guanosine2922-2'-O)-methyltransferase)
- SSF1 (rRNA-binding ribosome biosynthesis protein)

Further genes annotated to more specific terms (2):
- CAALFM_CR06450WA (polynucleotide 5'-hydroxyl-kinase)
- RPL37B (60S ribosomal protein eL37)
